Organism: Homo sapiens
Source: ChEA3 tissue library, retina
Content: genes co-expressed with the factor in samples of this tissue

Co-expressed genes (300):
ZGPAT, SIX5, ARFGAP1, TRPC4AP, BCAT2, CNOT12, PNKP, HDAC10, PIGT, GRN, PNPLA6, NADK, IRF3, FGD1, MGAT4B, CSNK1G2, ZC3H7B, ZDHHC8, ERBB2, INPPL1, BCAR1, CHMP1A, ERCC2, LMF2, PLEKHM2,
CC2D1B, UNC45A, AGRN, PRKCSH, TYK2, SYMPK, UNC93B1, POFUT1, MAN1B1, POFUT2, HOMER3, TRMT2A, OGFOD3, CCDC61, TRADD, DDOST, XYLT2, MOGS, TRAF7, CCDC102A, NME4, RHBDF2, LTBP4, CORO1B, TSSK6,
TMEM102, KIF1C, STRN4, SDF4, CELSR1, OGFR, DHX34, TRIM28, TAF6, ABHD17A, POLR3H, SLC12A4, CLCN7, RAB34, SLC2A4RG, BCL2L12, COASY, APRT, SLC38A10, PHF23, EEF2, ARHGEF1, DNASE1L1, POLDIP2, VPS9D1,
CTU2, PES1, AKT1S1, LAMB2, CRAT, TPCN1, TBC1D9B, CSNK1D, PRKD2, EPS8L2, DNM2, PIEZO1, PRPF31, GSDMD, CMTM3, SKIC2, ZNF335, KIF7, POLR2E, SIN3B, RNF215, CENPB, GMEB2, TM9SF1, ELL,
TSEN34, ELK1, COMT, SCRIB, SPATA2L, SUMF2, EMD, FZR1, PTPA, CTSA, HDAC7, U2AF2, TKT, RGS19, CAPN1, ACSF2, TEN1, SLC39A13, ZDHHC7, PTBP1, IKBKG, STIMATE, PIGQ, DVL2, TRIP10,
ZNF837, ELOVL1, RNPEPL1, PTPN1, SGSM2, SLC16A13, KPTN, BCL9L, MBD3, NAA10, SYNGR2, GNA12, DEF8, PPM1F, ARAP1, ABCC1, SIRT7, SMAD3, APMAP, RTEL1, LRP10, RFNG, RFXANK, MOV10, MAPK12,
SF3A2, IQSEC2, PLEC, SLC39A1, TRABD, RTEL1-TNFRSF6B, EDC4, TUBGCP6, PSMB8, HMGXB3, ERCC1, ZNF581, TMEM256-PLSCR3, AGPAT2, GSS, TMCO4, TMEM161A, SLC35A2, IFI35, RP4-669L17.8, LCAT, BABAM1, BCL2L1, PCNX3, CIB1,
RER1, MEN1, APEH, MPG, SCRN2, SEPTIN9, EPHB4, TM9SF4, TBC1D2, CDK16, FPGS, LLGL1, MTHFSD, SLC52A2, MAN2B1, KIAA0930, DRG2, CTB-50L17.10, CNN2, TCF25, JOSD2, RAVER1, SH3GL1, FZD2, SPPL2B,
MVB12A, ICAM3, GALNS, CHTF8, MROH1, PPM1M, SLC38A12, BORCS8-MEF2B, GFER, SLC25A1, DAPK3, RBCK1, AMDHD2, PHLDB3, SHKBP1, SPR, SYDE1, CPNE1, GNB2, CYBC1, B3GNT9, TSC2, SGSH, ISY1-RAB43, TNS3,
ARMC7, HSD17B1P1, CANT1, ARSA, LZTR1, TFE3, TWF2, SRC, TPD52L2, EIF3G, WASF2, PLD2, SLC10A3, RPS2, RECQL5, CYB5R3, TMEM86B, ZNF579, SREBF1, KDM5C, STARD3, TP53I13, RELA, DECR2, SPATA20,
AHCY, HM13, SEC13, TSPO, MAP3K11, MVP, IL17RC, GBA1, AXIN1, GANAB, AIFM2, NCKAP5L, SLC25A39, KRT18, POLRMT, DGKQ, IPO4, FBF1, GIPC1, NUCB1, CDPF1, TOR4A, CASTOR1, FAM234A, CH507-9B2.5,
PGAP6, ARF5, APEX2, MAP2K2, CERCAM, ILK, FECH, PTTG1IP, SMARCD2, SNAPC2, TLCD1, CDC42EP1, BAK1, RANGAP1, GGN, ZSWIM8, MCIDAS, TRIP6, RPLP1, NHSL3, ADRM1, GFUS, SLC8B1, EXT2, SSH3

Transcription factor: ZNF512B (zinc finger protein 512B)
